regulation of mitotic sister chromatid separation
Caenorhabditis elegans, Gene Ontology annotations

Any process that modulates the frequency, rate or extent of mitotic sister chromatid separation. Mitotic sister chromatid separation is the process in which sister chromatids are physically detached from each other during mitosis.

Identifier: GO:0010965
Parent terms: is a regulation of chromosome separation
Regulates: regulates mitotic sister chromatid separation
Child terms with annotated genes: regulation of mitotic cell cycle spindle assembly checkpoint (8); positive regulation of mitotic sister chromatid separation (14); regulation of mitotic sister chromatid arm separation (1); negative regulation of mitotic sister chromatid separation (8)
Aspect: biological process
Evidence codes: IGI genetic interaction; IMP mutant phenotype

Genes annotated directly (1):
- npp-5 (Nuclear pore complex protein 5): involved in, IGI with mdf-1 PMID:22238360; IMP PMID:22238360

Further genes annotated to more specific terms (21):
knl-3, bir-1, czw-1, air-2, zwl-1, cyb-3, spdl-1, bub-3, emb-27, san-1, ndc-80, knl-1, gfi-3, rod-1, csc-1, zyg-1, mat-3, bub-1, lcmt-1, apc-11, such-1
